microRNA set: ZNF608
Species: Homo sapiens
Database: miEAA, NPInter mature

microRNAs (33):
hsa-miR-548i, hsa-miR-302b-3p, hsa-miR-141-3p, hsa-miR-10b-3p, hsa-miR-548d-3p, hsa-miR-655-3p, hsa-miR-548w, hsa-miR-504-5p, hsa-miR-7-2-3p, hsa-miR-3143, hsa-miR-10a-3p, hsa-miR-548j-5p, hsa-miR-7-1-3p, hsa-miR-557, hsa-miR-302d-3p, hsa-miR-140-3p, hsa-miR-644a, hsa-miR-501-3p, hsa-miR-425-3p, hsa-miR-548a-5p, hsa-miR-331-3p, hsa-miR-515-3p, hsa-miR-548h-5p, hsa-miR-559, hsa-miR-200a-3p,
hsa-miR-486-3p, hsa-miR-664a-3p, hsa-miR-302c-3p, hsa-miR-450a-5p, hsa-miR-548c-3p, hsa-miR-513a-3p, hsa-miR-548b-3p, hsa-miR-562
